Gene set: Spindle Microtubule (GO:0005876)
Species: Homo sapiens
Database: Enrichr library GO Cellular Component 2026
Set type: genes annotated to a Gene Ontology cellular component
Resource: http://www.geneontology.org/

Genes (77):
CHMP4C, CHMP7, PRC1, HAUS1, CENPE, CALM2, CHMP4B, CHMP5, HAUS3, TACC3, RMDN1, CCDC57, CSNK1D, CLTB, CAPN6, HAUS7, KIF11, CEP295, FAM161A, KIF4A, TUBG1, PSRC1, KIF18B, CLTC, CHMP1B,
KIF18A, BIRC5, MTCL1, RAB11A, HAUS6, MAP9, HNRNPU, SKA1, CALM1, RMDN2, CHMP2A, CHMP6, RMDN3, MAPRE1, MAP1S, AURKC, PAFAH1B1, CDK1, POLB, CHMP1A, BBLN, HAUS4, CLASP1, BOD1, HAUS5,
ARL3, HAUS2, PARP4, AURKB, ZWILCH, TTL, AURKA, CLASP2, CALM3, CLTA, KNTC1, HAUS8, PLK1, SKA3, CHMP3, NUMA1, EML3, CHMP4A, ZW10, CHMP2B, SKA2, FAM110A, KIFAP3, CKAP5, KIF3B,
KIF3A, KIF2A
